# TG(22:0/18:3(9Z,12Z,15Z)/22:6(4Z,7Z,10Z,13Z,16Z,19Z))

Organism: Homo sapiens
Source: Harmonizome dataset HMDB Metabolites of Enzymes
Set type: metabolite
Association: protein-metabolite associations by manual literature curation
Measurement: association by literature curation

Genes (34):
APOA1, APOA4, APOA5, APOB, APOC3, APOE, CD36, CEL, CES1, CETP, CPT1A, CPT1B, CPT2, DGAT1, DGAT2, LIPA, LIPC, LIPE, LIPF, LIPG, LPL, MGLL, MOGAT1, MOGAT2, MOGAT3,
MTTP, P4HB, PLB1, PNLIP, PNLIPRP1, PNLIPRP2, PNPLA3, PNPLA4, SLC27A1

Link: http://www.hmdb.ca/metabolites/HMDB46854
